GO term: histone acetyltransferase complex
Species: Gallus gallus
Database: Gene Ontology annotations
Description: A protein complex that possesses histone acetyltransferase activity.
Identifier: GO:0000123
Synonyms: histone acetylase complex
Parent terms: is a protein acetyltransferase complex; part of chromatin
Child terms with annotated genes: SAGA-type complex (26); H3 histone acetyltransferase complex (7); H4 histone acetyltransferase complex (31)
Aspect: cellular component
Evidence codes: IBA biological aspect of ancestor; IEA electronic annotation

Genes annotated directly (5):
- JADE1 (jade family PHD finger 1): part of, IBA; IEA
- CREBBP (CREB binding protein): part of, IEA; IBA
- JADE2 (jade family PHD finger 2): part of, IBA
- EP300 (E1A binding protein p300): part of, IEA; IBA
- ING4 (inhibitor of growth family member 4): part of, IBA; IEA

Genes annotated directly: part of, IEA (12):
A0A8V0X885 BRPF1 BRPF3 KANSL1 KANSL1L KANSL2 KANSL3 KAT2A KAT2B MCRS1 MEAF6 OGT

Further genes annotated to more specific terms (49):
A0A8V0X4Y2, A0A8V0YPU1, ACTB, ACTG1, ACTG1L, ACTL6A, ATF2, BRD1, BRD8, DMAP1, DR1, ENY2, EP400, EPC1, EPC2, ING3, KAT14, KAT6A, KAT6B, KAT7, MBIP, MORF4L1, MRGBP, MSL1, MSL2,
MSL3, PHF20L1, POLE4, SGF29, SUPT20H, SUPT3H, SUPT7L, TADA1, TADA2A, TADA2B, TADA3, TAF10, TAF12, TAF2, TAF4, TAF5L, TAF7, TAF9, TRRAP, USP22, VPS72, YEATS2, YEATS4, ZZZ3
